Organism: Mus musculus
Source: TransmiR v3, ChIP-seq

Level 1: binding at a predicted promoter (5):
- mmu-mir-101c
- mmu-mir-6236
- mmu-mir-7012
- mmu-mir-7070
- mmu-mir-760

Level 2: binding at a promoter supported by high-throughput data (7):
- mmu-mir-1930
- mmu-mir-1947
- mmu-mir-32
- mmu-mir-6931
- mmu-mir-6936
- mmu-mir-7026
- mmu-mir-719

Transcription factor: Kdm2a (lysine (K)-specific demethylase 2A)
